Organism: Rattus norvegicus
Source: miEAA, miRBase Cluster precursor

microRNAs (2):
rno-mir-296 rno-mir-298

microRNA set: chr3 172357490 172358024
